# Radicular Cyst

Organism: Homo sapiens
Source: Rat Genome Database disease ontology annotations
Evidence codes: IEP expression pattern

Slow-growing fluid-filled epithelial sac at the apex of a tooth with a nonvital pulp or defective root canal filling.

Genes annotated directly (1):
- CCL7 (C-C motif chemokine ligand 7): IEP PMID:20646081

Identifier: DOID:9005334
Synonyms: Apical Periodontal Cyst; Apical Periodontal Cysts; Periapical Cyst; Periapical Cysts; Radicular Cysts
Parent terms: is a Periodontal Cyst; is a Periapical Diseases
